Organism: Danio rerio
Source: Alliance of Genome Resources disease annotations
Evidence codes: IEA electronic annotation

Associated genes (1):
- msx1a (muscle segment homeobox 1a): implicated via orthology, IEA based on MSX1 (Hsa)

Disease: orofacial cleft 5
An orofacial cleft that has material basis in mutation in the MSX1 gene on chromosome 4p16.
Identifier: DOID:0080399
Synonyms: nonsyndromic cleft lip with or without cleft palate 5; OFC5
Parent terms: is a orofacial cleft
